TTN
Homo sapiens, Harmonizome dataset Pathway Commons Protein-Protein Interactions

titin. This gene encodes a large abundant protein of striated muscle. The product of this gene is divided into two regions, a N-terminal I-band and a C-terminal A-band. The I-band, which is the elastic part of the molecule, contains two regions of tandem immunoglobulin domains on either side of a PEVK region that is rich in proline, glutamate, valine and lysine. The A-band, which is thought to act as a protein-ruler, contains a mixture of immunoglobulin and fibronectin repeats, and possesses kinase activity. An N-terminal Z-disc region and a C-terminal M-line region bind to the Z-line and M-line of the sarcomere, respectively, so that a single titin molecule spans half the length of a sarcomere. Titin also contains binding sites for muscle associated proteins so it serves as an adhesion template for the assembly of contractile machinery in muscle cells. It has also been identified as a structural protein for chromosomes. Alternative splicing of this gene results in multiple transcript variants. Considerable variability exists in the I-band, the M-line and the Z-disc regions of titin. Variability in the I-band region contributes to the differences in elasticity of different titin isoforms and, therefore, to the differences in elasticity of different muscle types. Mutations in this gene are associated with familial hypertrophic cardiomyopathy 9, and autoantibodies to titin are produced in patients with the autoimmune disease scleroderma. [provided by RefSeq, Feb 2012] (NCBI Entrez Gene Database, 7273)

Link: http://www.ncbi.nlm.nih.gov/gene/7273
Set type: interacting protein
Association: protein-protein associations from low-throughput or high-throughput protein-protein interaction data
Measurement: association by data aggregation

Genes (1223):
MSH3, ZNF292, RPS2, UBA52, OBSL1, MYH3, UBTF, CDK13, ACTBL2, TNK1, NEB, XRCC6, CORO1C, TSLIG2, DNAJC10, IKBKE, ANAPC5, MAPK1, SAMHD1, AMPD1, PDE4B, TRIM28, HSPA4, YWHAQ, MYBPC2,
TRPC7, RPS6KA3, RPL8, LGALS3BP, ATG3, SAG, TBK1, RPS26, POLR3C, CEP44, RTRAF, CCT7, MED31, HNRNPUL2, DYRK4, H2BC17, POTEKP, YWHAG, KANSL3, ATG4B, SRP14, RYR2, HNRNPU, CAPZB, DDB1,
MED26, TRPV1, PDCD6, GCN1, MAP3K11, DDX1, GPRC5A, EIF4A1, PLA1A, SRSF2, ITIH1, TIA1, ACOX3, FLG, RPS24, ATP5F1A, ZNF326, POLR3A, ARHGAP32, DFFA, COQ8A, HNRNPF, MLLT1, UGP2, ILF3,
MIF, SFPQ, ELAVL1, WDR48, PRPF6, LARP1, PHGDH, RPL22, IPO7, RUVBL2, HNRNPL, COL8A1, PIM1, RAB11FIP5, FRYL, TANK, TRPC1, CPAP, ROCK1, BMPR1A, PRP4K, TRPM8, PRDX3, CATSPER1, PPIG,
APOC1, ACIN1, AAK1, DLST, KLHL12, TP53BP1, H2BC5, CALD1, PPP2R1A, PTK2, CLTC, TRA2A, PCMT1, LIG3, CLTCL1, RRBP1, NDUFS1, CSK, MAP1S, NUP88, GPI, RPTN, RPL23, EEF2, POLR3F,
KRT24, TLN2, IL4R, CUL2, BRAF, FOXK1, DDX31, DDB2, CATSPERB, HAUS7, CSE1L, TRPC4, PRPF4, COPS5, RPS6KA6, TMEM94, RPL13A, EIF2AK4, SCYL2, HSPA8, POLR1C, TUBB3, SLA2, EPPK1, KIF2C,
SRP9, SMARCA4, ACTN1, IQCE, CAT, PRPF8, MARK4, SMURF2, CARM1, ADRA1B, HNRNPR, NOP58, RPL24, TRPM3, TCOF1, DAP3, H4C6, RGS3, CLK1, CSNK1A1, POLR2E, HNRNPDL, RPL6, ITPR1, NAV2,
RNF2, ACOT8, BRD4, TUBA3C, EPHB1, MED23, DYNLL1, OR3A2, ASF1B, TRPM1, MYL3, DMD, DCTPP1, JARID2, OPTN, VIM, ACTG1, CHKB, HCFC1, BBC3, SERPIND1, SPATA31A7, H1-10, PRSS1, KYAT3,
CDK3, PSMA6, PDIA6, NUP210, TAOK3, PNMA2, TTPAL, TCAP, MCOLN2, HSPA6, JUP, LDB3, SPTBN1, PF4V1, FLNC, POLR2B, MMP2, UPF1, ORAI1, SNRPD1, RPS8, ANKRD2, RIN3, KRT8, PTK2B,
TGFBR1, PTPN14, SNRPD2, GMPS, SH3GLB1, ENO1, RUVBL1, TRPM6, KNDC1, PSMD2, PRKACA, HSP90AA1, FLNA, AGA, TARDBP, RBBP7, JPH1, GEMIN5, RPS4X, ERBIN, RPLP2, SRSF5, ABLIM2, LIMK2, PPP1CC,
RPL30, GSTP1, TUBB1, PRMT1, SNRNP200, MSH6, MAST2, HUWE1, ITGB1BP2, ACTL6A, MYBBP1A, WDR77, TRAP1, DGKG, TUBA1C, ELN, YWHAE, GABBR1, CLTA, CAMK2G, RPS28, MYLK3, TRIM21, ST13, PFN1,
DDX41, APLP1, HSPA7, PHC3, CDK7, PDPK1, KARS1, EEF1A1, PRKDC, CUL4B, RPL7, CLIP4, MYCBP2, TOP1, RPN1, PARP1, CAMK2D, PSMA7, AMOT, MNAT1, CACNA1I, GTF2I, HTR3A, TRPA1, EEF1G,
GGH, HNRNPUL1, EEF1A2, TBKBP1, PRKAG2, SF1, CDC5L, POLR1A, GAPDH, RPN2, RFC1, USP42, SCN5A, TSC2, NOC4L, HMGB3, RPL10, TSLIG3B, AZI2, INA, KRT77, EIF3F, TIAM1, MAPK8, DOK2,
NPHS1, KRT13, XPNPEP3, ATP2B3, MED15, CFD, JAK2, MYH2, PKN3, CDCP1, GAK, FGFR1, ARRB1, FHL1, ARRB2, OR8D2, DCK, NBR1, NXF1, AIMP2, UBC, ATP5F1D, TUBB2A, ANAPC2, DYSF,
SERPING1, HNRNPA1, HNRNPH3, RANBP2, KRT75, HRNR, TRDN, PYGM, PABPC4, FBL, ACTB, STXBP5, CATSPERD, MYBPC1, RPLP0, POLR3B, HSPA1B, P3H1, THRAP3, FNDC3B, CACNA1D, RPL27, ACTA2, IGLC1, BTK,
TTR, CRB1, HNRNPH1, TYK2, SP1, RBM39, PRMT5, CACNA2D2, SUMO1, AMPD3, HEBP1, MED30, RTKN2, HIPK1, CIRBP, CCDC59, HSPA5, CALM1, H2AC13, MED22, PHB2, TRAPPC11, F7, SRPK2, EIF2AK1,
AHSA1, SPAST, MYOM1, PABPC1, NUDT21, DDX52, FKBP1B, H2AX, EXOC4, THOC2, TMEM160, LARS1, LIN28B, ALDOA, CNOT1, SMN2, PDXK, H1-3, MED25, CTTN, PLK4, MAPK14, DNAJC9, RNF167, DDX3X,
MED10, KPNA4, CEP57, PABIR2, WEE1, H1-6, DCD, HSP90AB1, RPA3, CSNK2A2, KY, CDC23, CCNC, GRAMD1A, XRCC5, DNAJA2, HDAC6, RPS13, RBM4, MED12, HTR3D, CSNK1D, CEP170, CNGA1, SNRPE,
ANAPC1, APOA4, CTR9, ATG7, POLG, ATAD3B, LIMK1, DIMT1, IGF2BP1, YBX3, GAPVD1, PDZD2, GSN, LIMA1, TRPV6, MPG, LRPPRC, TNRC6B, POLB, POLR3E, NFKB1, FER, CCNT1, CAD, GOLGB1,
NTRK1, PRPF19, HNRNPCL1, MED21, APOA1, RPS11, CDK1, MVP, SRSF3, KRT78, ANAPC7, TMLHE, FSTL1, CP, RPL14, TRPC4AP, PSMC2, SNRPC, COPB1, HCK, USP24, FUS, SERPINB12, NQO2, CDK8,
PPBP, HNRNPH2, MED24, RBMXL2, CRYAB, MARK1, PCDH1, SAFB, KPNA2, SF3B1, DDX21, PSMD12, CMSS1, KIF3A, SGCG, MAP4K2, HDAC1, MYBPH, MAP3K2, DDX39B, MYBPC3, RANGAP1, C2CD5, PSMD3, SERBP1,
DAZAP1, KRT7, KRT6B, RPL12, SETDB2, SAFB2, BAG4, NUDT1, MIPEP, KIAA0232, ZNF207, HNRNPAB, POLR1G, RPL31, TAB2, TXN, GANAB, RB1CC1, MAPK9, SPEN, CUL9, EIF4B, RCOR3, IKZF2, EGFR,
RPL10A, DOK1, GPN3, RLF, KRT17, HTR3B, RBMX, LYZ, ACVR2B, TRPV5, TRPM2, IK, RASSF5, LAT, ABLIM1, NUCLEOLIN, CLU, SH3BP5, PPIA, KCNMA1, AURKB, ITPR3, KRT16, H1-0, P4HB,
PRKCA, IGKC, PAK4, SPATA31E1, OBSCN, RAD50, DNAJA1, DDX5, TCP1, GRAP2, PSMC1, ROBO2, RPL7A, SRRM2, TFG, CCNH, LTBP4, PALB2, SHC1, MAP1LC3B, TNK2, ASH2L, RECQL, CPNE8, LSM14A,
ACTN4, EXOSC10, ITGB4, EIF3E, CDC45, SLC25A6, NAP1L1, CACNA1E, RYR1, MED11, PRKAB2, SLC9A8, POLR2K, RPS12, TESK2, CCAR1, NOP56, MCOLN1, CFH, RPS25, FASN, IGDCC4, SPEG, LYN, EWSR1,
PEG10, ATP2B2, NCK2, MYOM2, KRT18, MAP3K3, FAM91A1, RTCB, XRCC1, MYL4, MYPN, EPRS1, GABARAP, RARS1, RPS15A, CACNB1, TRIM63, RFC4, NSUN2, CATSPER4, CSNK1E, ITGA2, GNL3, MIA2, CACNA1B,
PARD3, PLAG1, SMC4, RPL18A, SAA4, PRKAA1, NOL8, NUP214, HNRNPM, PDHB, MED6, G3BP1, MED17, DNALI1, SEC23A, SNRPB2, DSG1, MAP4K5, STK33, RPL35, UTRN, EXOC6, HSP90AB2P, NEO1, NIP7,
HSD17B10, STIM1, KRT10, POLR2F, MAP4, CDK12, TPCN1, GOLGA2, MPRIP, NONO, RPS23, U2SURP, RPL4, TGM4, MED8, XPO1, TRPV2, KRT9, HMGB2, AOAH, MAPK6, KRT5, MED28, CFB, SRSF7,
JAK1, SCO2, POLR2H, TSLIG3A, ACTA1, PRKCB, ATM, EIF3B, TEC, MAP1A, TRMT112, MCRS1, MCM3, SACK1A, HBA2, CKAP4, PRKAB1, STK4, MYH13, ARMC2, COPA, RCBTB1, MYLK2, SNRNP40, TRPC5,
DYNC1LI2, SNRPA1, GFPT1, DST, ASPM, ZYX, RPS5, CSN2, RPL17, RPL11, EPHB2, SLC6A9, ARSB, DYNC1LI1, MYO1C, MED16, YWHAH, GSK3A, AIFM1, SEC24C, CAMTA1, CACNA2D3, IGLL1, PPM1B, HNRNPC,
ACVR1B, CSPP1, RPL15, SRC, ADRB2, AHRR, ELL2, DARS1, PRKAG1, UBB, CACNG4, NRXN3, HTATSF1, RPS6KA1, PSMC6, CAMK2B, PSMC4, ACTN3, AP1M1, DHX15, QTRT2, CATSPER3, POMP, ATP5F1B, ANKRD28,
LMO7, BANK1, MED1, TUBB, INPPL1, POLR2L, CST3, MED4, RPL19, TGM3, DSP, HSPH1, CDH12, RANBP3, EIF3J, DYRK2, SLK, CHD4, HPX, NEDD8, RPL18, CSNK2A1, IQSEC1, POLR2I, RPS16,
CNBP, TIAL1, ALDH1B1, DCC, CSTA, DPY30, NLRC4, FHL2, NCOA3, MED13, MAP3K1, DHX9, RPS6KA2, HNRNPA3, PIK3R2, TRPM7, YES1, PAPPA, ACACA, HADHA, PDE4A, ARPC5, RPL5, TRPC6, SLC1A5,
SACS, ARR3, BACH2, MED19, FYCO1, MATR3, PRKAA2, ITPR2, RPL3, UHRF1, NEK9, ANKRD18A, HNRNPK, RFC2, PPM1A, LUC7L2, CACNB3, PEG3, APOC3, PRSS3, EPHB4, STK10, RPS6KA4, APOC2, MED29,
ANKRD1, MYH7, HSPA4L, TSC22D1, HSPD1, RPS9, AP2B1, MYL6, CCT6A, CDK2, MYC, RECQL5, DGKE, AP2A1, POLR2D, MELK, MAP1B, RPLP1, SQSTM1, AGRN, DDX50, S100A9, AHNAK, H1-2, SNRPD3,
NAT10, MAP2K2, C1QTNF9, STK38L, SEC31B, ATP2B1, DNAH3, CATSPERG, AURKA, CACNB2, SETX, SYK, ZCCHC10, DDX20, STK3, MED20, CAPN3, DYNC1H1, CAVIN1, SSB, CAMKK2, KIT, SSBP1, COPB2, CLIC2,
VAV2, SLC25A13, HSPA9, ZNF281, POLR2A, ZRANB2, RPS19, SACK1H, DGKH, HMGB1, NLRX1, TNFRSF14, PHB1, PAICS, IGF2BP3, TUBA1B, DGAT2L7P, CACNA1A, SPR, PSMA2, ACVR1, SCAF1, DSC1, SPTAN1, POLR2C,
SF3A1, HNRNPA0, CFL1, C1QBP, EFTUD2, H1-5, MARK2, TAF15, DES, BAG2, ADAM28, DLAT, SF3B4, AP2M1, NPM1, SRSF1, KLB, MTREX, TPR, G3BP2, KRT6A, SEC16A, MICALL2, MYH11, CACNG2,
ATF2, XDH, MED27, CAVIN3, PLEC, RFX7, CSNK1G3, STK38, RPS6, CACNA1C, UBE2I, F2, SDK1, ZNF232, HNRNPD, KRT19, TTC3, FYN, CUL3, SMC2, SPIN1, EEF1D, RPS27, PKN1, CACNA1S,
MYH9, KLK3, ZBTB9, EEF1B2, APOE, CACNB4, MFGE8, RYR3, PKN2, TNIK, TPCN2, SF3B3, MCOLN3, STK16, MED7, ARAF, RESF1, HTR3C, KRT14, MRE11, RPS20, DNM2, MAX, TNPO1, HERC2,
ANP32A, CLCA2, CCT3, VASP, KRT71, PCNA, RPL21, TMX1, ADCK1, DICER1, MED13L, EIF3I, P2RX1, ULK3, MED14, KRT80, CPSF6, MAPK3, MYL12A, MED9, QARS, BMP2K, PCED1B, PRDX2, CGGBP1,
KCTD3, CNMD, PKM, RNPS1, RPSA, AIMP1, GLO1, RPL38, EIF3A, CHD9, TGIF2LY, RFC3, MET, CSNK2B, RPS18, CNGB1, ARG1, CABLES1, PRKCI, RPA2, ANXA2, DNAJB6, CEP250, RPA1, PRDX1,
DDX56, DOCK7, TIMM50, RPS14, YWHAZ, IGHG1, AHSG, TUFM, POLR2J, POLR1E, MTOR, ANK1, APOA2, PNN, HP, FLNB, RSL1D1, SURF4, SIK3, IPO4, MED18, RPS7, PLA2G4F, PFKP, SF3B2,
DYRK1A, SGO2, HSD17B4, DGKZ, PTBP1, MSH2, USP10, AHCY, CDK19, H1-1, ALPK3, RPS3A, SLC25A5, RIMS2, KTN1, RPS3, NOP2, PTPN18, NUMA1, RPL13, ALB, OR2T6, WRAP73, ABL2, TNS3,
KRT1, FOXK2, PUF60, KRT76, MARK3, KCNH2, AHCTF1, VDAC1, LRRC47, RPL23A, TRPC3, DERL1, SHMT1, PDZRN4, KIF25, GFAP, MLH3, PKMYT1, PRKCQ, ANKRD23, RPAP2, RPS10, HNRNPA2B1, DYNC1I2, CEP135,
U2AF2, ALYREF, CBL, TMPO, BUB3, ACOX1, CROT, CDK5, PSMD1, CTPS1, BANF1, LMNA, GARIN5B, SORBS3, BCAP31, ILF2, AP4E1, BRD3, TUBA4A, TRPV4, PIP4K2C, SLC16A1, MAP3K4, PRKG1, NEK11,
PIK3C2A, RBM10, RALY, YAE1, ITGB5, EIF3C, ACTN2, TFAM, HSPA1L, PEF1, YBX1, TUBB4B, ATP5F1C, FLG2, TPM1, SUB1, TRPV3, NOP10, SYNCRIP, TAOK1, PRKD2, ENO3, AMOTL2, SIK2, PRKCD,
HSPB1, DNAJB5, IQGAP1, TUT4, EIF3L, FGA, PSMC3, DDR1, SNRPB, EEA1, ATP2B4, ICAM4, RACK1, CALCOCO2, ALDH3A2, LUC7L3, PDHA1, UBR5, DHRS2, HDLBP, SLC48A1, XRN2, NLK, PSMC5, XYLT1,
YWHAB, PTCH2, FN1, SRI, LIMS1, RIPK2, POLR2G, GJC2, TMOD3, AFF4, IDS, IARS1, CCT2, APOB, CATSPER2, ADK, KRT2, DDX17, KRT73, KRT15, CDK9, GSK3B, NOLC1
